# nerve growth factor processing

Organism: Homo sapiens
Source: miEAA, miRPathDB GO Biological process mature

microRNAs (1):
- hsa-miR-107
